Organism: Mus musculus
Source: Mouse Genome Informatics, Mammalian Phenotype annotations of single-gene genotypes

Genes whose perturbation gives this phenotype (6):
- hml: hml/hml PMID:21179397
- Kcne1 (potassium voltage-gated channel, Isk-related subfamily, member 1): Kcne1<pkr>/Kcne1<pkr> PMID:11003695
- Kcnq1 (potassium voltage-gated channel, subfamily Q, member 1): Kcnq1<tm1Apf>/Kcnq1<tm1Apf> PMID:11120752
- Mctp1 (multiple C2 domains, transmembrane 1): Mctp1<dwnd>/Mctp1<dwnd> PMID:30217595
- S1pr2 (sphingosine-1-phosphate receptor 2): S1pr2<tm1Ajml>/S1pr2<tm1Ajml> PMID:16945494
- Tbx1 (T-box 1): Tbx1<nmf219>/Tbx1<nmf219> PMID:31550482

Further genes annotated to more specific terms (5):
- Sobp (sine oculis binding protein)
- Pax2 (paired box 2)
- Lmx1a (LIM homeobox transcription factor 1 alpha)
- Vangl2 (VANGL planar cell polarity 2)
- Nr2f1 (nuclear receptor subfamily 2, group F, member 1)

Phenotype: small scala media
reduced size of the spirally arranged membranous tube suspended within the cochlea, lying between and separating the scala vestibuli and scala tympani
Identifier: MP:0008308
Synonyms: small cochlear duct
Parent terms: is a abnormal scala media morphology
Child terms with annotated genes: short scala media (5)
